NONMMUG033473
Mus musculus, miEAA, NPInter mature

microRNAs (6):
mmu-miR-1249-3p, mmu-miR-296-5p, mmu-miR-338-3p, mmu-miR-370-3p, mmu-miR-665-3p, mmu-miR-670-3p
